Organism: Homo sapiens
Source: miEAA, MNDR precursor

microRNAs (1):
- hsa-mir-429

microRNA set: Nephroblastoma
